# X-linked lymphoproliferative syndrome 2

Organism: Danio rerio
Source: Alliance of Genome Resources disease annotations
Evidence codes: IEA electronic annotation

A lymphoproliferative syndrome characterized by X-linked inheritance, immune dysregulation after viral infect that may include lymphohystiocytosis, hypogammaglobulinemia and/or splenomegaly and that has material basis in mutation in the XIAP gene on chromosome Xq25.

Associated genes (1):
- xiap (X-linked inhibitor of apoptosis): implicated via orthology, IEA based on XIAP (Hsa)

Identifier: DOID:0060706
Synonyms: XIAP deficiency; XIAP-RELATED DISORDER; X-LINKED LYMPHOPROLIFERATIVE DISEASE DUE TO XIAP DEFICIENCY; XLP2
Parent terms: is a lymphoproliferative syndrome; is a X-linked recessive disease
